Set: recycling endosome (GO:0055037)
Species: Caenorhabditis elegans
Database: WormEnrichr library Coexpression Predicted GO Cellular Component 2018
Set type: genes predicted for the term from their co-expression with genes already linked to it

Genes (128):
- nhr-49 (NR LBD domain-containing protein;Nuclear hormone receptor family member nhr-49)
- pab-2 (Polyadenylate-binding protein)
- bam-2 (Neurexin-related protein bam-2)
- unc-97 (LIM domain-containing protein unc-97)
- csnk-1 (Casein kinase I gamma)
- sup-37 (C2H2-type domain-containing protein)
- lit-1 (Serine/threonine kinase NLK)
- unc-94 (Tropomodulin)
- sup-12 (RRM domain-containing protein)
- pqm-1 (Zinc finger transcription factor pqm-1)
- rab-5 (small monomeric GTPase)
- dnj-24 (J domain-containing protein)
- syd-9 (Zinc finger protein syd-9)
- dlg-1 (Disks large homolog 1)
- unc-115 (Actin-binding lim zn-finger protein limatin involved in axon guidance)
- pxf-1 (Rap guanine nucleotide exchange factor;Rap guanine nucleotide exchange factor 2)
- ptp-1 (Tyrosine-protein phosphatase 1)
- unc-108 (Ras-related protein Rab-2)
- F11E6.8 (Protein kinase domain-containing protein;Serine-threonine/tyrosine-protein kinase catalytic domain-containing protein)
- rab-1 (RAB family)
- unc-120 (Serum response factor homolog)
- frm-2 (Moesin/ezrin/radixin homolog 1)
- elp-1 (Echinoderm microtubule-associated protein-like elp-1;HELP domain-containing protein)
- vab-3 (Paired box protein 6 homolog)
- egl-27 (Egg-laying defective protein 27;GATA-type domain-containing protein)
- obr-3 (PH domain-containing protein)
- lgl-1 (Lethal giant larvae homologue 2 domain-containing protein)
- ftt-2 (14-3-3 domain-containing protein;14-3-3-like protein 2)
- spk-1 (Serine/threonine-protein kinase spk-1)
- exc-7 (RRM domain-containing protein)
- klc-2 (Kinesin light chain)
- T15B12.1 (Calponin-homology (CH) domain-containing protein)
- nhr-3 (Nuclear hormone receptor family member nhr-3)
- rab-11.1 (Ras-related protein rab-11.1)
- tbb-6 (Tubulin beta chain)
- rpl-35A (Large ribosomal subunit protein eL33)
- ceh-48 (One cut domain family member)
- pmk-3 (Mitogen-activated protein kinase pmk-3;mitogen-activated protein kinase)
- apg-1 (AP-1 complex subunit gamma)
- lin-1 (ETS domain-containing protein)
- cki-1 (Cyclin-dependent kinase inhibitor 1)
- tth-1 (Thymosin beta)
- smp-1 (Sema domain-containing protein;Semaphorin-1A)
- wrk-1 (Ig-like domain-containing protein)
- tsp-13 (Tetraspanin)
- rhgf-2 (DH domain-containing protein)
- mab-31 (Male abnormal protein mab-31)
- ceh-20 (Homeobox protein ceh-20)
- cap-1 (F-actin-capping protein subunit alpha)
- lpin-1 (LNS2/PITP domain-containing protein)
- sucl-1 (Succinate--CoA ligase)
- egl-44 (TEA domain-containing protein;Transcription enhancer factor-like protein egl-44)
- pat-9 (C2H2-type domain-containing protein;Zinc finger protein pat-9)
- elt-3 (Transcription factor elt-3)
- egl-30 (Guanine nucleotide-binding protein subunit alpha)
- gid-2 (RING-Gid-type domain-containing protein)
- fos-1 (Transcription factor fos-1)
- exc-4 (Chloride intracellular channel exc-4)
- somi-1 (Zinc finger protein somi-1)
- sqst-1 (ZZ-type domain-containing protein)
- daf-16 (Forkhead box protein O)
- Y82E9BR.14 (Glycolipid transfer protein domain-containing protein)
- pptr-1 (Serine/threonine-protein phosphatase 2A regulatory subunit pptr-1)
- apl-1 (Amyloid-beta-like protein)
- daf-19 (RFX-like transcription factor daf-19)
- tag-196 (Cathepsin F)
- tsp-11 (Tetraspanin)
- hlb-1 (Liprin-beta homolog)
- rho-1 (Ras-like GTP-binding protein rhoA)
- klf-3 (Kruppel-like factor 3)
- tsp-17 (Tetraspanin-17)
- jmjd-3.1 (JmjC domain-containing protein;Lysine-specific demethylase jmjd-3.1)
- zag-1 (Zinc finger E-box-binding homeobox protein zag-1)
- nab-1 (Neurabin-1)
- elt-6 (Transcription factor elt-6)
- hlh-30 (Helix-loop-helix protein 30)
- mig-2 (Ras-related C3 botulinum toxin substrate 1;Signal recognition particle protein)
- epn-1 (ENTH domain-containing protein)
- F54D1.6 (uncharacterized protein)
- atf-2 (Transcription factor atf-2)
- vps-32.1 (Charged multivesicular body protein 4b)
- sdpn-1 (SH3 domain-containing protein)
- asd-2 (K Homology domain-containing protein;RNA-binding protein asd-2)
- kin-29 (Serine/threonine-protein kinase kin-29)
- C18B2.4 (GRAM domain-containing protein)
- ceh-88 (Homeobox domain-containing protein)
- rps-27 (Small ribosomal subunit protein eS27)
- sox-2 (HMG box domain-containing protein;Transcription factor sox-2)
- fbxl-1 (F-box/LRR-repeat protein fbxl-1)
- nhx-5 (Sodium/hydrogen exchanger)
- sox-4 (Sex-determining region Y protein)
- pros-1 (Homeobox protein prospero homolog 1)
- hbl-1 (C2H2-type domain-containing protein;Hunchback-like protein)
- ttx-1 (Homeobox protein ttx-1)
- vhp-1 (Tyrosine-protein phosphatase vhp-1;protein-tyrosine-phosphatase)
- gtf-2A2 (Transcription initiation factor IIA subunit 2)
- rps-21 (Small ribosomal subunit protein eS21)
- F47G4.4 (WD_REPEATS_REGION domain-containing protein)
- nsy-4 (Clc-like protein)
- let-23 (Receptor tyrosine-protein kinase let-23;receptor protein-tyrosine kinase)
- sph-1 (MARVEL domain-containing protein)
- mbk-2 (Dual specificity tyrosine-phosphorylation-regulated kinase mbk-2)
- ndx-1 (Putative nudix hydrolase 1)
- mvk-1 (GHMP kinase C-terminal domain-containing protein)
- zfp-1 (Zinc finger protein zfp-1)
- aakb-1 (5'-AMP-activated protein kinase subunit beta-1)
- F08B12.4 (uncharacterized protein)
- peb-1 (FLYWCH-type zinc finger-containing protein peb-1)
- unc-60 (Actin-depolymerizing factor 2)
- mab-5 (Homeobox protein mab-5)
- bgal-1 (Beta-galactosidase)
- exc-5 (DH domain-containing protein)
- egl-13 (HMG box domain-containing protein;Transcription factor egl-13)
- tmd-2 (Tropomodulin)
- let-526 (ARID domain-containing protein)
- rcan-1 (Calcipressin-like protein)
- lin-23 (F-box domain-containing protein;F-box/WD repeat-containing protein lin-23)
- ced-10 (Ras-related protein ced-10)
- dyf-7 (Protein dyf-7)
- pqn-53 (Prion-like-(Q/N-rich)-domain-bearing protein)
- rnf-121 (E3 ubiquitin ligase rnf-121)
- his-71 (Histone H3.3 type 1)
- mlc-5 (Myosin-2 essential light chain)
- tsp-20 (Tetraspanin)
- yap-1 (Yes-associated protein homolog 1)
- dsh-1 (DiSHevelled related)
- rpl-18A (Large ribosomal subunit protein eL20)
- ldb-1 (LIM domain-binding protein 1;LIM interaction domain-containing protein)
